Structure: midbrain vascular element
Species: Mus musculus
Database: Alliance of Genome Resources curated wild-type expression
Identifier: EMAPA:35571
Parent terms: is a brain vascular element; part of midbrain
Aspect: anatomical structure

Genes expressed here (9):
- Cldn5 (claudin 5): (TS25, immunohistochemistry) PMID:40332505
- Cspg4 (chondroitin sulfate proteoglycan 4): (TS21, immunohistochemistry) PMID:32895288; (TS25, immunohistochemistry) PMID:40332505; 1 more
- Ephb4 (Eph receptor B4): (TS24, RNA in situ) PMID:7478528
- F8 (coagulation factor VIII): (TS25, immunohistochemistry) PMID:40332505; (TS22, immunohistochemistry) PMID:40332505
- Pecam1 (platelet/endothelial cell adhesion molecule 1): (TS22, immunohistochemistry) PMID:40332505; (TS22, immunohistochemistry) PMID:26646502; 6 more
- Pgf (placental growth factor): (TS26, immunohistochemistry) PMID:26646502; (TS24, immunohistochemistry) PMID:26646502
- Serpinh1 (serine (or cysteine) peptidase inhibitor, clade H, member 1): (TS20, immunohistochemistry) PMID:9880238
- Tjp1 (tight junction protein 1): (TS26, immunohistochemistry) PMID:10320755; (TS27, immunohistochemistry) PMID:10320755; 1 more
- Vegfa (vascular endothelial growth factor A): (TS24, immunohistochemistry) PMID:26646502; (TS26, immunohistochemistry) PMID:26646502
